Organism: Homo sapiens
Source: miEAA, GO Annotations indirect mature

microRNAs (149):
hsa-miR-103a-2-5p, hsa-miR-106a-5p, hsa-miR-106b-5p, hsa-miR-122-3p, hsa-miR-124-3p, hsa-miR-125a-3p, hsa-miR-1285-3p, hsa-miR-1289, hsa-miR-1304-3p, hsa-miR-1305, hsa-miR-1306-5p, hsa-miR-135a-5p, hsa-miR-135b-5p, hsa-miR-1470, hsa-miR-150-5p, hsa-miR-17-5p, hsa-miR-181d-3p, hsa-miR-186-3p, hsa-miR-1908-5p, hsa-miR-1915-3p, hsa-miR-196a-3p, hsa-miR-1976, hsa-miR-199a-3p, hsa-miR-199a-5p, hsa-miR-20a-5p,
hsa-miR-20b-5p, hsa-miR-2276-3p, hsa-miR-26b-5p, hsa-miR-302a-3p, hsa-miR-302b-3p, hsa-miR-302c-3p, hsa-miR-302d-3p, hsa-miR-302e, hsa-miR-3135b, hsa-miR-3152-5p, hsa-miR-3158-5p, hsa-miR-3162-3p, hsa-miR-3179, hsa-miR-3184-3p, hsa-miR-3187-5p, hsa-miR-3198, hsa-miR-3202, hsa-miR-323a-3p, hsa-miR-335-5p, hsa-miR-340-3p, hsa-miR-342-3p, hsa-miR-3620-3p, hsa-miR-3663-3p, hsa-miR-372-3p, hsa-miR-373-3p,
hsa-miR-377-3p, hsa-miR-378a-5p, hsa-miR-3925-3p, hsa-miR-3934-5p, hsa-miR-4267, hsa-miR-4279, hsa-miR-4282, hsa-miR-4284, hsa-miR-4294, hsa-miR-4300, hsa-miR-4309, hsa-miR-431-5p, hsa-miR-4469, hsa-miR-4487, hsa-miR-4524b-3p, hsa-miR-4633-3p, hsa-miR-4667-3p, hsa-miR-4684-5p, hsa-miR-4722-3p, hsa-miR-4726-3p, hsa-miR-4727-5p, hsa-miR-4740-3p, hsa-miR-4747-5p, hsa-miR-4768-5p, hsa-miR-4775,
hsa-miR-4780, hsa-miR-4789-3p, hsa-miR-4790-3p, hsa-miR-4793-3p, hsa-miR-4797-5p, hsa-miR-485-5p, hsa-miR-5001-3p, hsa-miR-508-5p, hsa-miR-512-3p, hsa-miR-5186, hsa-miR-5189-5p, hsa-miR-5196-5p, hsa-miR-519d-3p, hsa-miR-520a-3p, hsa-miR-520b-3p, hsa-miR-520c-3p, hsa-miR-520d-3p, hsa-miR-520e-3p, hsa-miR-520g-3p, hsa-miR-520h, hsa-miR-526b-3p, hsa-miR-548c-3p, hsa-miR-5571-5p, hsa-miR-558, hsa-miR-5586-3p,
hsa-miR-5591-5p, hsa-miR-590-3p, hsa-miR-612, hsa-miR-616-3p, hsa-miR-627-3p, hsa-miR-640, hsa-miR-6500-5p, hsa-miR-6512-3p, hsa-miR-661, hsa-miR-6720-5p, hsa-miR-6722-5p, hsa-miR-6726-5p, hsa-miR-6727-3p, hsa-miR-6738-3p, hsa-miR-6741-3p, hsa-miR-6747-3p, hsa-miR-6764-5p, hsa-miR-6771-3p, hsa-miR-6778-3p, hsa-miR-6784-3p, hsa-miR-6790-3p, hsa-miR-6791-3p, hsa-miR-6817-3p, hsa-miR-6821-3p, hsa-miR-6827-3p,
hsa-miR-6829-3p, hsa-miR-6833-3p, hsa-miR-6836-3p, hsa-miR-6840-3p, hsa-miR-6849-3p, hsa-miR-6860, hsa-miR-6862-3p, hsa-miR-6865-3p, hsa-miR-6869-5p, hsa-miR-6873-3p, hsa-miR-6874-5p, hsa-miR-6890-3p, hsa-miR-7110-3p, hsa-miR-759, hsa-miR-764, hsa-miR-766-3p, hsa-miR-7702, hsa-miR-7703, hsa-miR-8064, hsa-miR-8485, hsa-miR-920, hsa-miR-924, hsa-miR-93-5p, hsa-miR-939-3p

microRNA set: high-density lipoprotein particle (GO:0034364)
